chemotaxis (GO:0006935)
Mus musculus, miEAA, GO Annotations indirect mature

microRNAs (103):
- mmu-miR-29a-3p
- mmu-miR-665-3p
- mmu-miR-434-3p
- mmu-miR-669m-3p
- mmu-miR-541-5p
- mmu-miR-509-5p
- mmu-miR-17-5p
- mmu-miR-3473a
- mmu-miR-466o-3p
- mmu-miR-26a-5p
- mmu-miR-466p-3p
- mmu-miR-134-5p
- mmu-miR-128-3p
- mmu-miR-669j
- mmu-miR-758-3p
- mmu-miR-674-5p
- mmu-miR-706
- mmu-miR-181a-5p
- mmu-miR-466l-5p
- mmu-miR-673-5p
- mmu-miR-10a-5p
- mmu-miR-590-3p
- mmu-miR-882
- mmu-miR-467g
- mmu-miR-3085-3p
- mmu-miR-453
- mmu-miR-3473c
- mmu-miR-3087-3p
- mmu-miR-3470b
- mmu-miR-876-5p
- mmu-miR-466a-3p
- mmu-miR-31-5p
- mmu-miR-27a-3p
- mmu-miR-1195
- mmu-miR-669b-5p
- mmu-miR-466l-3p
- mmu-miR-335-3p
- mmu-miR-709
- mmu-miR-874-3p
- mmu-miR-297b-3p
- mmu-miR-155-5p
- mmu-miR-5098
- mmu-miR-129-1-3p
- mmu-miR-669k-3p
- mmu-miR-339-5p
- mmu-miR-484
- mmu-miR-532-3p
- mmu-miR-1897-5p
- mmu-miR-466c-3p
- mmu-miR-3112-5p
- mmu-miR-1b-5p
- mmu-miR-669f-3p
- mmu-miR-466n-3p
- mmu-miR-3473d
- mmu-miR-15a-5p
- mmu-miR-223-3p
- mmu-miR-1188-5p
- mmu-miR-3089-5p
- mmu-miR-669h-3p
- mmu-miR-466c-5p
- mmu-miR-466m-3p
- mmu-miR-19b-3p
- mmu-miR-10b-5p
- mmu-miR-1896
- mmu-miR-466b-3p
- mmu-miR-185-5p
- mmu-miR-376c-3p
- mmu-miR-222-3p
- mmu-miR-466e-3p
- mmu-miR-3073a-3p
- mmu-miR-3110-5p
- mmu-miR-151-5p
- mmu-miR-129-2-3p
- mmu-miR-3066-5p
- mmu-miR-3064-5p
- mmu-miR-5125
- mmu-miR-124-3p
- mmu-miR-1912-3p
- mmu-miR-466b-5p
- mmu-miR-466i-5p
- mmu-miR-1933-3p
- mmu-miR-193b-3p
- mmu-miR-5101
- mmu-miR-202-3p
- mmu-miR-27b-3p
- mmu-miR-466o-5p
- mmu-miR-804
- mmu-miR-466d-5p
- mmu-miR-5135
- mmu-miR-292a-5p
- mmu-miR-149-5p
- mmu-miR-1199-5p
- mmu-miR-466k
- mmu-miR-669i
- mmu-miR-290a-5p
- mmu-miR-298-5p
- mmu-miR-466d-3p
- mmu-miR-20a-5p
- mmu-miR-1943-5p
- mmu-miR-448-3p
- mmu-miR-466g
- mmu-miR-221-3p
- mmu-miR-3470a
